microRNA set: GO0090179 planar cell polarity pathway involved in neural tube closure
Species: Homo sapiens
Database: miEAA, miRWalk GO mature

microRNAs (24):
hsa-miR-744-5p, hsa-miR-16-5p, hsa-miR-378a-3p, hsa-miR-30a-5p, hsa-miR-17-3p, hsa-miR-21-5p, hsa-miR-615-3p, hsa-miR-320a-3p, hsa-miR-215-5p, hsa-miR-484, hsa-miR-10a-5p, hsa-miR-335-5p, hsa-miR-124-3p, hsa-miR-186-5p, hsa-miR-204-5p, hsa-miR-26b-5p, hsa-miR-192-5p, hsa-miR-218-5p, hsa-miR-29a-3p, hsa-miR-155-5p, hsa-miR-92a-3p, hsa-miR-221-3p, hsa-miR-324-3p, hsa-miR-93-5p
